# anterolateral myocardial infarction

Organism: Danio rerio
Source: Alliance of Genome Resources disease annotations
Evidence codes: IEA electronic annotation

MYOCARDIAL INFARCTION in which the anterior wall of the heart is involved. Anterior wall myocardial infarction is often caused by occlusion of the left anterior descending coronary artery. It can be categorized as anteroseptal or anterolateral wall myocardial infarction.

Associated genes (1):
- edn1 (endothelin 1): marker via orthology, IEA based on EDN1 (Hsa)

Identifier: DOID:5845
Synonyms: acute anterior wall myocardial infarction; anterior wall myocardial infarction; anterolateral myocardial infarctions
Parent terms: is a myocardial infarction
